Tspan13
Mus musculus, miEAA, miRTarBase mature

microRNAs (13):
mmu-miR-384-3p mmu-miR-743a-3p mmu-miR-804 mmu-miR-709 mmu-miR-298-5p mmu-miR-127-3p mmu-miR-5098 mmu-miR-339-5p mmu-miR-5123 mmu-miR-743b-3p mmu-miR-3969 mmu-miR-380-3p mmu-miR-5128
